regulation of mRNA modification
Danio rerio, Gene Ontology annotations

Any process that modulates the rate, frequency, or extent of the covalent alteration of one or more nucleotides within an mRNA molecule to produce an mRNA molecule with a sequence that differs from that coded genetically.

Identifier: GO:0090365
Parent terms: is a regulation of mRNA metabolic process
Regulates: regulates mRNA modification
Aspect: biological process
Evidence codes: IMP mutant phenotype

Genes annotated directly (1):
- mettl3 (methyltransferase like 3): acts upstream of or within, IMP PMID:28869969
